# regulation of muscle filament sliding speed

Organism: Macaca mulatta
Source: Gene Ontology annotations
Aspect: biological process
Evidence codes: IEA electronic annotation

Any process that modulates the velocity of muscle filament sliding.

Genes annotated directly (1):
- TNNC1 (troponin C1, slow skeletal and cardiac type): involved in, IEA

Identifier: GO:0032972
Parent terms: is a regulation of muscle filament sliding; is a regulation of biological quality
